# nonphotosensitive trichothiodystrophy 7

Organism: Xenopus tropicalis
Source: Alliance of Genome Resources disease annotations
Evidence codes: IEA electronic annotation

A nonphotosensitive trichothiodystrophy characterized by cysteine- and threonine-deficient hair that displays a diagnostic alternating light and dark 'tiger-tail' banding pattern under polarization microscopy, as well as ichthyosis that has material basis in homozygous or compound heterozygous mutation in the TARS1 gene on chromosome 5p13.3.

Associated genes (1):
- tars1 (threonyl-tRNA synthetase 1): implicated via orthology, IEA based on TARS1 (Hsa)

Identifier: DOID:0111870
Synonyms: TARS1-RELATED CONDITION; TTD7
Parent terms: is a autosomal recessive disease; is a nonphotosensitive trichothiodystrophy
